negative regulation of signal transduction in absence of ligand
Homo sapiens, Harmonizome dataset GO Biological Process Annotations

Any process that stops, prevents or reduces the frequency, rate or extent of signal transduction in absence of ligand. (Gene Ontology, GO_1901099)

Link: http://amigo.geneontology.org/amigo/term/GO:1901099
Set type: biological process
Association: gene-biological process associations from curated gene annotations
Measurement: association by literature curation

Genes (32):
AKT1, BCL2, BCL2L1, BCL2L10, COL2A1, CSF2, CTNNA1, CX3CL1, CX3CR1, ELAPOR1, EYA1, FGF10, FYN, GAS1, GATA1, GDNF, GFRAL, IFI6, IL1A, IL1B, IL7, MAP2K5, MAPK7, MCL1, PF4,
RIPK1, SNAI2, STRADB, TERT, TNF, UNC5B, ZC3HC1
